Organism: Candida parapsilosis CDC317
Source: Gene Ontology annotations
Aspect: molecular function
Evidence codes: IEA electronic annotation

Genes annotated directly (1):
- STT3 (dolichyl-diphosphooligosaccharide--protein glycosyltransferase subunit): contributes to, IEA

GO term: dolichyl-diphosphooligosaccharide-protein glycotransferase activity
Catalysis of the reaction: dolichyl diphosphooligosaccharide + protein L-asparagine = dolichyl diphosphate + a glycoprotein with the oligosaccharide chain attached by glycosylamine linkage to protein L-asparagine.
Identifier: GO:0004579
Synonyms: asparagine N-glycosyltransferase activity; dolichyl-diphosphooligosaccharide-protein glycosyltransferase activity; dolichyl-diphosphooligosaccharide:protein-L-asparagine oligopolysaccharidotransferase activity; dolichyldiphosphooligosaccharide-protein glycosyltransferase activity; dolichyldiphosphooligosaccharide-protein oligosaccharyltransferase activity; dolichyldiphosphoryloligosaccharide-protein oligosaccharyltransferase activity
Parent terms: is a oligosaccharyl transferase activity
